STAG1 (Homo sapiens): relations recorded in curated interaction databases

STAG1 interacts with ACTB (HPRD) [PMID 11579089]; ACTN4 (BioGRID) [PMID 35271311]; ADAR (BioGRID) [PMID 31010829]; ANXA2 (BioGRID) [PMID 31010829]; BAZ1A (BioGRID) [PMID 35831314]; BRCA1 (IntAct/BioGRID) [PMID 29656893]; BTNL9 (BioGRID) [PMID 33961781]; C5AR1 (BioGRID) [PMID 33961781]; CALM1 (BioGRID) [PMID 15840729]; CALM2 (BioGRID) [PMID 15840729]; CALM3 (BioGRID) [PMID 15840729]; CD274 (IntAct/BioGRID) [PMID 26186194, 28514442, 33961781]; CD40 (BioGRID) [PMID 33961781]; CD83 (IntAct/BioGRID) [PMID 28514442, 33961781]; CDCA5 (IntAct/BioGRID/HPRD) [PMID 17349791, 23901111, 26496610, 31010829, 35271311]; CIT (BioGRID) [PMID 31586073]; CITED1 (BioGRID) [PMID 33961781]; DCD (BioGRID) [PMID 31010829]; DDA1 (BioGRID) [PMID 37689310]; DDX47 (BioGRID) [PMID 31010829]; DISC1 (IntAct) [PMID 31413325]; DSC1 (BioGRID) [PMID 31010829]; DSCAM (IntAct) [PMID 35914814]; DSP (BioGRID) [PMID 31010829]; DTNA (BioGRID) [PMID 20111909].
STAG1 interacts with DUSP14 (HPRD) [PMID 17112726, 17113138, 17349791]; EED (BioGRID) [PMID 24457600]; EPHA1 (IntAct/BioGRID) [PMID 28514442, 33961781]; EXOSC9 (BioGRID) [PMID 26344197]; FAM234A (BioGRID) [PMID 33961781]; FANCD2 (BioGRID) [PMID 31180492]; FLG2 (BioGRID) [PMID 31010829]; FOXL1 (IntAct/BioGRID) [PMID 25609649]; GPR17 (BioGRID) [PMID 33961781]; GPR183 (IntAct/BioGRID) [PMID 26186194, 28514442, 33961781]; H2BC10 (BioGRID) [PMID 34079125]; H2BC4 (BioGRID) [PMID 34079125]; H2BC6 (BioGRID) [PMID 34079125]; H2BC7 (BioGRID) [PMID 34079125]; H2BC8 (BioGRID) [PMID 34079125]; H3-3A (BioGRID) [PMID 36089195]; H3-3B (BioGRID) [PMID 36089195]; H3C1 (IntAct/BioGRID) [PMID 29568061, 36089195]; H3C10 (IntAct/BioGRID) [PMID 29568061, 36089195]; H3C11 (IntAct/BioGRID) [PMID 29568061, 36089195]; H3C12 (IntAct/BioGRID) [PMID 29568061, 36089195]; H3C2 (IntAct/BioGRID) [PMID 29568061, 36089195]; H3C3 (IntAct/BioGRID) [PMID 29568061, 36089195]; H3C4 (IntAct/BioGRID) [PMID 29568061, 36089195]; H3C6 (IntAct/BioGRID) [PMID 29568061, 36089195].
STAG1 interacts with H3C7 (IntAct/BioGRID) [PMID 29568061, 36089195]; H3C8 (IntAct/BioGRID) [PMID 29568061, 36089195]; HAND2 (BioGRID) [PMID 31010829]; HDAC1 (BioGRID) [PMID 35831314]; HDAC11 (IntAct/BioGRID) [PMID 23752268]; HDAC2 (BioGRID) [PMID 35831314]; HSPA5 (BioGRID) [PMID 31010829]; HSPA8 (BioGRID) [PMID 31010829]; JUP (BioGRID) [PMID 31010829]; KIF20B (IntAct/BioGRID) [PMID 26496610]; KLHL20 (BioGRID) [PMID 33961781]; KPRP (BioGRID) [PMID 31010829]; LMNA (BioGRID) [PMID 31010829]; LSMEM2 (BioGRID) [PMID 31010829]; MAPT (BioGRID) [PMID 36634849]; MBD2 (BioGRID) [PMID 35831314]; MBD3 (BioGRID) [PMID 35831314]; MTA1 (BioGRID) [PMID 35831314]; MTA2 (BioGRID) [PMID 35831314]; MYCN (BioGRID) [PMID 35013218]; NDEL1 (IntAct) [PMID 31413325]; NIPBL (BioGRID) [PMID 31010829]; NPTN (BioGRID) [PMID 33961781]; NUMA1 (HPRD) [PMID 11590136]; NUP153 (IntAct) [PMID 29867216].
STAG1 interacts with OCIAD1 (BioGRID) [PMID 33961781]; PACC1 (IntAct/BioGRID) [PMID 28514442]; PARP1 (BioGRID) [PMID 34079125]; PDS5A (IntAct/BioGRID/HPRD) [PMID 11076961, 11590136, 15855230, 17113138, 17349791, 31010829]; PDS5B (IntAct/BioGRID/HPRD) [PMID 15855230, 17113138, 17349791, 26344197, 29867216, 31010829 and 1 more]; PKM (BioGRID) [PMID 31010829]; PLEKHA4 (BioGRID) [PMID 31091453]; PNKD (IntAct/BioGRID) [PMID 26186194, 28514442]; POF1B (BioGRID) [PMID 31010829]; PRPF31 (BioGRID) [PMID 31010829]; PTGER3 (BioGRID) [PMID 26186194]; RAD21 (IntAct/DIP/BioGRID/HPRD) [PMID 10931856, 11076961, 11590136, 15737063, 17112726, 17113138 and 13 more]; RBBP4 (BioGRID) [PMID 35831314]; RBBP7 (BioGRID) [PMID 35831314]; SBSN (BioGRID) [PMID 31010829]; SF3B1 (BioGRID) [PMID 31010829]; SF3B3 (BioGRID) [PMID 31010829]; SIGLECL1 (IntAct/BioGRID) [PMID 28514442, 33961781]; SMAD2 (BIND/HPRD) [PMID 15231748]; SMAD9 (BIND/HPRD) [PMID 15231748]; SMARCA5 (BioGRID) [PMID 35831314]; SMC1A (IntAct/BioGRID/HPRD) [PMID 10931856, 11076961, 11590136, 17112726, 17113138, 17349791 and 7 more]; SMC1B (BioGRID) [PMID 26344197]; SMC3 (IntAct/DIP/BioGRID/HPRD) [PMID 10931856, 11076961, 11590136, 15855230, 17112726, 17113138 and 9 more]; SNCA (BioGRID) [PMID 36634849].
STAG1 interacts with SNRNP200 (BioGRID) [PMID 31010829]; SNW1 (IntAct/BioGRID) [PMID 20467437]; STAG2 (IntAct/BioGRID/HPRD) [PMID 11076961, 11590136, 17113138, 17349791, 17962804, 24981860 and 5 more]; TERF1 (IntAct/BioGRID) [PMID 17962804]; THAP1 (IntAct/BioGRID) [PMID 30021884]; TINF2 (IntAct/BioGRID) [PMID 17962804]; TMPO (BioGRID) [PMID 31010829]; TP73 (BioGRID) [PMID 20308539]; TRIM28 (BioGRID) [PMID 29955894]; TRIM67 (BioGRID) [PMID 36215168]; TRMT13 (IntAct/BioGRID) [PMID 28514442, 33961781]; TUBB3 (BioGRID) [PMID 31010829]; TUBB8 (BioGRID) [PMID 31010829]; UBC (BioGRID) [PMID 31010829]; USP13 (BioGRID) [PMID 33334891]; USP37 (BioGRID) [PMID 26299517]; VIRMA (BioGRID) [PMID 29507755]; WAPL (IntAct/BioGRID) [PMID 17112726, 17113138, 20360068, 26496610, 29867216, 31010829]; WFDC5 (BioGRID) [PMID 17112726]; ZNF281 (IntAct) [PMID 29867216]; ZRANB1 (BioGRID) [PMID 35944360].
STAG1 is in a complex with BAZ1A (CORUM) [PMID 12198550]; CHD3 (CORUM) [PMID 12198550]; HDAC1 (CORUM) [PMID 12198550]; HDAC2 (CORUM) [PMID 12198550]; MBD2 (CORUM) [PMID 12198550]; MBD3 (CORUM) [PMID 12198550]; MTA1 (CORUM) [PMID 12198550]; MTA2 (CORUM) [PMID 12198550]; RAD21 (IntAct/CORUM) [PMID 10931856, 11076961, 11250156, 12198550, 14681455, 32409525]; RBBP4 (CORUM) [PMID 12198550]; RBBP7 (CORUM) [PMID 12198550]; SMARCA5 (CORUM) [PMID 12198550]; SMC1A (IntAct/CORUM) [PMID 10931856, 11076961, 11250156, 12198550, 14681455, 32409525]; SMC3 (IntAct/CORUM) [PMID 10931856, 11076961, 11250156, 12198550, 14681455, 32409525]; STAG2 (CORUM) [PMID 12198550].